Organism: Homo sapiens
Source: LncTarD

Negatively regulated targets (1):
- MALAT1 (metastasis associated lung adenocarcinoma transcript 1): Nasopharynx carcinoma, cancer progression(-); PMID 27584791

Regulator (lncRNA or gene): RBM24 (RNA binding motif protein 24)
